Childhood Non-Hodgkin Lymphoma
Homo sapiens, DisGeNET, all sources

UMLS: C0220612
Class: Neoplastic Process

Score 0.1 to 0.3 (9):
- ALK (ALK receptor tyrosine kinase)
- BCL2 (BCL2 apoptosis regulator)
- BCL6 (BCL6 transcription repressor)
- MS4A1 (membrane spanning 4-domains A1)
- TNFRSF8 (TNF receptor superfamily member 8)
- IL10 (interleukin 10)
- TNF (tumor necrosis factor)
- TP53 (tumor protein p53)
- KRT20 (keratin 20)

Score below 0.1, mostly text-mined (362):
CD19, CSF3, MYC, RTEL1, EZH2, CCND1, MTHFR, ABCB1, NAT2, IGH, IL2, LTA, PDLIM7, CDKN2A, FCGR3A, NPM1, NAT1, ERCC2, AHR, ARR3, SERPING1, CASR, CD28, CD34, CD40,
CD44, CD47, CDKN2B, CXADR, MDM2, NBN, NPAS2, PLK1, PRKAR1A, CXCL12, SPG7, TP73, VDR, VEGFA, TNFSF10, NR1I3, TRIM13, NLRP2, CXADRP1, H3P10, AKT1, FAS, ATM, BCR, CXCR5,
CALM1, CALM2, CALM3, CASP10, KRIT1, CCND3, CD22, CD40LG, CTLA4, CYP2E1, EPO, FGFR4, FH, GSTM1, GSTP1, H2AX, IFI27, IL2RA, IL6, IRF4, LEP, LEPR, MCL1, MMP2, MOS,
MRE11, NCAM1, PAX5, PSMD9, RAF1, RNASE3, STAT3, AURKA, TRAF1, TYMS, XRCC1, TNFRSF10B, HDAC9, HDAC6, RAD50, ZNRD2, MRPL28, DCTN6, SUB1, KLRK1, TBC1D9, SMUG1, HPGDS, NXT1, CD274,
TMED7, TLR9, BACH2, CAMKMT, ARHGAP24, CLEC4D, TICAM2, ASPG, LINC01194, MEF2B, TMED7-TICAM2, KLRC4-KLRK1, ERVK-32, H3P9, H3P23, PARP1, ANG, ANPEP, XIAP, APRT, KLK3, FASLG, RHOA, B2M, BAX,
BCL2L1, BCL3, BLM, BRAF, BTK, TSPO, CASP3, CASP8, CAT, CAV3, SERPINA6, CCND2, CD33, CD37, CD38, CD59, CD79B, CDC6, CDK2, CDK6, CD52, CEBPA, CMA1, CCR7, COMT,
CRY2, CSF3R, CTNNB1, CYBA, CYP1B1, CYP2B6, CYP2C9, CYP17A1, CD55, DCC, ACE, DDIT3, DNMT1, EIF4A2, EIF4E, EIF4G1, ERBB2, ETS1, FCGR1A, FCGR2A, FCGR3B, FGF2, FGFR1, FOXO1, MTOR,
G6PD, GBA1, GPR34, GPT, GSTM3, GSTT1, MSH6, GZMB, HIC1, HLA-G, HMGB1, HOXC5, HOXC6, HRAS, HSPA1L, HSPA4, HSPD1, IRF8, IL4, IL10RA, IL13, IDO1, INSR, ISG20, ISL1,
KRT81, LAIR1, LGALS7, LMNA, LTK, SH2D1A, MDM4, MFAP1, KMT2A, MMP1, MMP9, ABCC1, MSH2, MTAP, MTR, MYCN, MYD88, NFKB1, NME1, NPY, NPR2, ORC4, P2RX7, PEBP1, SERPINA5,
PCNA, PDGFRA, PDGFRB, PIM1, PIK3CD, PLAG1, PLXNA2, PML, PON1, MAP2K1, PRL, PROS1, RELN, PSMB9, PTEN, PTPN6, PTPN13, PTPRC, RB1, RORA, RORB, RPS6, RRM1, CCL21, SEMG1,
SHMT1, SLC16A1, SRC, SST, TAT, TCF3, TRBV20OR9-2, TERC, TFRC, TGFB1, TIMP1, TIMP2, TJP1, TSPAN7, TNFAIP3, TNFRSF1B, TYRO3, UCP1, VIPR1, ZMYM2, CXCR4, PRRC2A, GPANK1, ADAM12, KMT2D,
CLLS2, TCL1A, H4C9, H4C1, H4C4, H4C6, H4C12, H4C11, H4C3, H4C8, H4C2, H4C5, H4C13, H4C14, NR0B2, DYRK2, TP63, TNFRSF14, TNFRSF10A, PER3, BCL10, LIMD1, SOCS3, NPEPPS, CLOCK,
NCOR2, TCL1B, BCL2L11, SMC4, TNIP1, SLCO1B1, KHDRBS1, TNFSF13B, HSPH1, CHEK2, TPX2, ACSBG1, TNFAIP8, PART1, MCAT, IGHV3OR16-7, IGHV3-69-1, MCTS1, ICOS, PSAT1, ERVW-1, SMARCAL1, DERL2, PLEKHO1, TMEM260,
CFC1, DHX33, AICDA, C6orf47, CXCL16, IGAN1, ERVK-6, PLEKHG2, RAPH1, MARCKSL1, WLS, CARD11, NLRP3, MIR155HG, TNFRSF13C, H4C16, RBM45, SLCO6A1, RMDN2, GSTK1, KMT5A, LOC390714, MIR150, MIR152, MIR21,
MIR28, MIR148B, H4C15, MIR202, MIR502, SCFV, LGALS7B, ERVK-20, ERVK-18, LOC102723407, LOC102724971, LOC105379528
